Organism: Caenorhabditis elegans
Source: WormBase anatomy annotations

Genes expressed here (36):
- acr-5 (Acetylcholine receptor subunit alpha-type acr-5): WBPaper00060815
- ahr-1 (Aryl hydrocarbon receptor protein 1): WBPaper00013450 | enriched, WBPaper00065841
- ceh-48 (One cut domain family member): WBPaper00060123 | enriched, WBPaper00065841
- cho-1 (High-affinity choline transporter 1): WBPaper00049020; WBPaper00060815 | enriched, WBPaper00065841
- daf-1 (Cell surface receptor daf-1): WBPaper00004282
- dop-1 (Dopamine receptor 1): WBPaper00006180
- egl-2 (Potassium voltage-gated channel protein eag): WBPaper00003771
- exc-7 (RRM domain-containing protein): WBPaper00058767
- exc-9 (Cysteine-rich protein 1): WBPaper00031650 | enriched, WBPaper00065841
- flp-14 (KHEYLRF-amide 4): WBPaper00050496
- flp-34 (FMRF-Like Peptide): WBPaper00059878 | enriched, WBPaper00065841
- flp-8 (FMRF-Like Peptide): uncertain, WBPaper00060815
- gcy-35 (Guanylate cyclase domain-containing protein;Soluble guanylate cyclase gcy-35): WBPaper00024211; WBPaper00024217; WBPaper00060815 | enriched, WBPaper00065841
- hecw-1 (E3 ubiquitin-protein ligase hecw-1): enriched, WBPaper00065841 | uncertain, WBPaper00044287
- inx-13 (Innexin): WBPaper00034741
- inx-7 (Innexin;Innexin-7): WBPaper00034741
- lad-2 (Ig-like domain-containing protein;Neuroglian): WBPaper00031430; WBPaper00060815 | enriched, WBPaper00065841
- lgc-38 (Gamma-aminobutyric acid receptor subunit beta): WBPaper00050266
- lim-4 (LIM/homeobox protein lim-4): WBPaper00060815
- lin-41 (Protein lin-41): WBPaper00061922
- mec-1 (BPTI/Kunitz inhibitor domain-containing protein;CRE-MEC-1 protein;Papilin): WBPaper00024622 | enriched, WBPaper00065841
- nob-1 (Homeobox protein nob-1): WBPaper00060123; WBPaper00062521 | enriched, WBPaper00065841
- odr-2 (Homolog of Odr-2 (Two);Protein quiver;Protein sleepless): WBPaper00004498
- php-3 (Homeobox protein php-3): WBPaper00060123; WBPaper00062521
- ppk-3 (1-phosphatidylinositol-3-phosphate 5-kinase): WBPaper00030839
- ser-2 (G-protein coupled receptors family 1 profile domain-containing protein;Tyramine receptor Ser-2): WBPaper00060815 | enriched, WBPaper00065841
- srg-31 (Serpentine receptor class gamma-31): WBPaper00053510
- srm-1 (Serpentine Receptor, class M): WBPaper00053510
- srx-113 (7TM GPCR serpentine receptor class x (Srx) domain-containing protein): WBPaper00060815
- syg-2 (Nephrin;Synaptogenesis protein syg-2): WBPaper00033047
- unc-17 (Vesicular acetylcholine transporter unc-17): WBPaper00049020
- unc-32 (V-type proton ATPase 116 kDa subunit a 1): WBPaper00004601
- unc-47 (Vesicular GABA transporter): WBPaper00050266 | enriched, WBPaper00065841
- unc-53 (Adapter protein unc-53;Calponin-homology (CH) domain-containing protein): WBPaper00005353
- unc-86 (Transcription factor unc-86): WBPaper00001357; WBPaper00060123; WBPaper00060815 | enriched, WBPaper00065841
- unc-9 (Innexin;Innexin unc-9): WBPaper00034741

Genes expressed here: WBPaper00060123 (13):
- ceh-100 (Homeobox domain-containing protein)
- ceh-18 (Homeobox protein ceh-18;POU domain protein)
- ceh-21 (Homeobox protein ceh-21)
- ceh-30 (Homeobox protein ceh-30)
- ceh-38 (Homeobox protein ceh-38;One cut domain family member)
- ceh-39 (Homeobox protein ceh-39)
- ceh-41 (Homeobox domain-containing protein)
- ceh-44 (Homeobox protein cut-like ceh-44)
- ceh-58 (Homeobox domain-containing protein)
- ceh-74 (Homeobox domain-containing protein)
- ceh-82 (Homeobox domain-containing protein)
- ceh-88 (Homeobox domain-containing protein)
- ceh-89 (Homeodomain-only protein)

Genes expressed here: enriched, WBPaper00065841 (187):
acr-12 acy-4 aqp-7 arrd-17 ast-1 atln-2 B0563.6 B0563.7 bam-2 ben-1 blos-2 C08D8.7 C15B12.2 C15C8.5 C17F3.3 C17F4.8 C17H12.10 C17H12.5 C25B8.8 C25H3.1 C30A5.16 C30A5.4 C49G7.12 C50F7.5 cab-1
cah-6 cal-2 cdk-14 ced-8 cest-19 chdp-1 clp-3 clp-4 cpna-5 D1081.4 D2023.3 dma-1 dyf-7 efn-2 EGAP1.1 egl-23 egl-46 egl-5 eva-1 exp-2 F01D5.8 F09F9.5 F10E7.9 F13D12.10 F14D7.4
F14F9.3 F15G9.1 F20B6.4 F20D6.8 F29B9.5 F32A6.10 F35B12.10 F35H12.6 F36G3.3 F40A3.7 F45E1.1 F46B6.2 F46C5.2 F54F12.2 F59B2.8 fbxa-137 fer-1 fox-1 frpr-18 glb-6 glr-5 gmeb-2 gpa-10 gpla-1 gpr-158
grl-8 grl-9 H04J21.1 H14E04.2 H16D19.4 H16D19.5 H16D19.7 H43I07.4 hhat-2 hst-3.2 hum-5 ida-1 igcm-2 ins-17 irk-1 K02D10.3 K08E4.2 K09F6.10 K09F6.13 K09F6.15 K09F6.9 K10G9.2 let-756 lge-1 linc-10
M03B6.1 mec-12 mec-7 mop-25.3 mtq-2 nanp-1 nas-10 nekl-4 nep-16 nlp-20 nlp-45 nlp-79 nlp-9 npr-4 nra-1 nssp-23 nssp-35 nssp-70 nssp-76 oig-5 pde-1 pdf-1 pept-3 pssy-1 pxn-1
R05G6.1 R07B1.11 R07D5.2 R07E4.1 R10E11.5 rhgf-1 sbds-1 sem-4 smrd-1 snx-17 srab-14 stl-1 sto-2 sue-1 sup-1 sup-9 T02E9.5 T05C1.2 T09B9.5 T15B12.1 T19A5.3 T19C3.3 T24D5.2 T27A10.2 T27C10.8
tbx-2 try-16 tsp-7 twk-39 twk-48 twk-49 txt-13 unc-104 unc-33 unc-77 W01B11.1 W05E10.2 W05G11.8 W10C4.1 Y106G6G.2 Y116F11A.6 Y38H6A.5 Y41C4A.32 Y43F4A.1 Y43F8B.11 Y47A7.2 Y48G8AR.2 Y54G11A.1 Y54G11A.19 Y54H5A.2
Y56A3A.41 Y57G11C.20 Y61A9LA.1 Y66C5A.1 Y73F8A.33 zag-1 ZC581.9 ZK265.7 ZK353.10 ZK353.4 ZK813.4 znf-474

Structure: PLNL
Interneuron, associated with PLM
Identifier: WBbt:0004102
Parent terms: is a lumbar left ganglion neuron; is a PLN
